Organism: Homo sapiens
Source: Probes & Drugs

Targets (7):
- GRIN2B (glutamate ionotropic receptor NMDA type subunit 2B): biochemical pActivity 6.5
- GRIN2C (glutamate ionotropic receptor NMDA type subunit 2C): biochemical pActivity 6.5
- GRIN2A (glutamate ionotropic receptor NMDA type subunit 2A): biochemical pActivity 6.5
- GRIN3A (glutamate ionotropic receptor NMDA type subunit 3A): biochemical pActivity 6.5
- GRIN2D (glutamate ionotropic receptor NMDA type subunit 2D): biochemical pActivity 6.5
- GRIN1 (glutamate ionotropic receptor NMDA type subunit 1): biochemical pActivity 6.5
- GRIN3B (glutamate ionotropic receptor NMDA type subunit 3B): biochemical pActivity 6.5

Compound: PD129176
